# luteolin

Organism: Homo sapiens
Source: Harmonizome dataset GeneRIF Biological Term Annotations
Set type: biological term
Association: gene-biological term associations from literature-supported statements describing functions of genes
Measurement: association by literature curation

A 3'-hydroxyflavonoid which is thought to play an important role in the human body as an antioxidant, a free radical scavenger, an agent in the prevention of inflammation, a promoter of carbohydrate metabolism, and an immune system modulator. (Chemical Entities of Biological Interest Ontology, CHEBI_15864)

Genes (15):
- UGT1A9 (UDP glucuronosyltransferase family 1 member A9)
- BRAF (B-Raf proto-oncogene, serine/threonine kinase)
- KRAS (KRas proto-oncogene, GTPase)
- SRC (SRC proto-oncogene, non-receptor tyrosine kinase)
- EGF (epidermal growth factor)
- AURKB (aurora kinase B)
- CTTN (cortactin)
- TNFRSF10B (TNF receptor superfamily member 10b)
- TP53 (tumor protein p53)
- ABCG2 (ATP binding cassette subfamily G member 2 (JR blood group))
- IGF1R (insulin like growth factor 1 receptor)
- AKT1 (AKT serine/threonine kinase 1)
- PTGS2 (prostaglandin-endoperoxide synthase 2)
- CDH1 (cadherin 1)
- MMP9 (matrix metallopeptidase 9)
